Organism: Rattus norvegicus
Source: Gene Ontology annotations
Aspect: biological process
Evidence codes: ISO sequence orthology

Genes annotated directly: acts upstream of or within, ISO (8):
Bax Casp2 Casp4 Il1a Il1b Kit Kitlg Prkdc

GO term: ectopic germ cell programmed cell death
Programmed cell death of an errant germ line cell that is outside the normal migratory path or ectopic to the gonad. This is an important mechanism of regulating germ cell survival within the embryo.
Identifier: GO:0035234
Synonyms: programmed cell death of ectopic germ cells; programmed cell death, ectopic germ cells
Parent terms: is a developmental process involved in reproduction; is a programmed cell death involved in cell development
